gga-miR-1563
Gallus gallus, miRDB v6.0

Method: targets predicted by MirTarget, scored from 50 to 100; a score above 80 is most likely real

Predicted targets, score 80 to 90 (52):
APBB2, BAZ1A, BBX, BDH1A, BLOC1S6, C1orf198, CBP7B1, CDYL2, CEP170B, CERKL, COX7A2L, CZIB, DENND5A, DENND5B, ELAPOR2, ELAVL4, ELL2, EPC1, FFAR4, FGD3, HHIP, HOXD11, IFRD1, IMPG2, INSYN2A,
MACF1, MET, MMP16, NECAB1, NOX3, PAN3, PCDH20, PDE8B, PNISR, PRR16, RAB8B, RCSD1, SLC24A3, SLC37A3, SPATA17, TMEM106B, TNFAIP1, TOX3, TSHZ3, TSTD1, ULK2, USP14, UST, WSCD1, WWC2,
ZAP1, ZNF608

Predicted targets, score 90 to 100 (18):
- ARL8B (ADP ribosylation factor like GTPase 8B)
- ATP6V1B2 (ATPase H+ transporting V1 subunit B2)
- CASD1 (CAS1 domain containing 1)
- CELF2 (CUGBP Elav-like family member 2)
- CNOT6 (CCR4-NOT transcription complex subunit 6)
- COL5A1 (collagen type V alpha 1 chain)
- ERP44 (endoplasmic reticulum protein 44)
- FAM126B (family with sequence similarity 126 member B)
- MATR3 (matrin 3)
- RBM27 (RNA binding motif protein 27)
- RER1 (retention in endoplasmic reticulum sorting receptor 1)
- SNAP23 (synaptosome associated protein 23)
- SPAST (spastin)
- SYTL3 (synaptotagmin like 3)
- TBC1D4 (TBC1 domain family member 4)
- UBR7 (ubiquitin protein ligase E3 component n-recognin 7 (putative))
- UMAD1 (UBAP1-MVB12-associated (UMA) domain containing 1)
- WWP1 (WW domain containing E3 ubiquitin protein ligase 1)

Transcript models since retired from RefSeq, score 80 or more (60):
XM_015278744, XM_015281819, XM_015285459, XM_004936095, XM_004936092, XM_015282815, XM_004934531, XM_015290948, XM_015290914, XM_015290912, XM_419507, XM_015287862, XM_015285458, XM_015300003, XM_004939175, XM_015287073, XM_015296326, XM_015299996, XM_015278755, XM_015282814, XM_004939307, XM_015298365, XM_015300022, XM_015287861, XM_015278958,
XM_015287860, XM_015287863, XM_015282432, XM_015290617, XM_015290950, XM_015285457, XM_004936106, XM_003641125, XM_015293177, XM_015279318, XM_015290913, XM_004936099, XM_015287867, NM_001031236, XM_015300017, XM_015278741, XM_004936096, XM_015287068, XM_015287866, XM_015289468, XM_015289467, XM_015287868, XM_015281926, XM_004936093, XM_015299993,
XM_015287865, XM_004949695, XM_416715, XM_015285456, XM_015281927, XM_015289465, XM_015278762, XM_004936094, XM_015290952, XM_015278750
